# cis-stilbene-oxide hydrolase activity

Organism: Xenopus laevis
Source: Gene Ontology annotations
Aspect: molecular function
Evidence codes: IEA electronic annotation

Catalysis of the reaction: cis-stilbene oxide + H2O = (+)-(1R,2R)-1,2-diphenylethane-1,2-diol.

Genes annotated directly (1):
- ephx1.L (epoxide hydrolase 1, microsomal (xenobiotic) L homeolog): enables, IEA

Identifier: GO:0033961
Parent terms: is a epoxide hydrolase activity
